Transcription factor: TIGD2 (tigger transposable element derived 2)
Species: Homo sapiens
Database: ChEA3, Enrichr query co-occurrence library
Content: the 300 genes that most often appear with the factor in gene lists submitted for enrichment analysis

Co-occurring genes (299):
EGR1, BHLHE40, NCOA3, DDIT4, HOOK2, SGK1, CTDSP2, ITM2C, CDKN1A, LRIG1, PRNP, DNPEP, TXNIP, FOS, DLEC1, AURKB, DUSP12, JUN, KLF6, BTG1, HOOK1, DUSP6, PDPK1, PXDN, PHLDA1,
NFKBIA, ARRDC3, PIGU, CITED2, MLF2, VSIG2, TINAGL1, CCNG2, PLK2, ARID5B, KLF9, SMIM29, IER3, RHOB, ZFP36L1, CXCR4, INSIG1, CTSC, NDRG1, RGS2, NFIL3, SAMD9L, HHAT, HMOX1, SLC38A1,
CDC42EP3, COLEC11, PCDHB16, KLF4, GADD45A, ZFP36, JUNB, BTG2, SOCS2, DHX15, CSRNP1, NABP1, CCND1, CXXC1, LONP1, ATP1B1, ID3, DDR2, SLC38A2, CCN2, CHEK2, BCL6, ID2, CEMIP2, IFIT3,
THBS1, TRAF3, B3GNT2, IFRD1, ENC1, PSAT1, SERPINE2, GLRX, PLPPR3, HECA, IRF1, ERRFI1, PITRM1, H1-2, NFKBIZ, GLUL, SDC4, CCN1, ATF3, ETS2, PTP4A3, GADD45B, BCL2L11, KLF2, DUSP5,
PLPP3, PDK4, IFIT2, SOX4, CELSR1, CEBPB, TENT5A, MRPS7, GATD3, PRKCSH, ANXA3, POLR1G, RND3, CSTB, NAMPT, TNFAIP3, SLC40A1, DHRS3, PIK3R1, CIRBP, PNRC1, ARRDC4, TFRC, TGFBI, ANXA1,
FOXO1, IDH1, PFKFB3, CXCL10, OSER1, RETREG1, MAP3K8, B2M, FEM1C, TCF7L2, SOCS3, VIM, MYLIP, KLHL24, POLR1B, ADD3, SLC7A11, GDF15, ID1, ADM, SESN3, PPP1R15A, DUSP10, RHOU, NR1D2,
SELENOP, FBXO32, NEURL1, ADRB2, FANCA, IRF2BP2, FADS1, ARHGEF3, TRIB1, SLC2A1, SERPINB8, ARL4A, PMAIP1, DAPK1, STAT1, LGALS13, IRS2, DAB2, H1-0, DPYSL2, DUSP4, KCTD12, IER5, HNRNPU, MCM2,
NUPR1, SESN1, KLF10, VEGFA, RSAD2, PKN1, CADM1, ABCB1, EPRS1, TIPARP, GTPBP4, ADAMTS1, IGFBP3, EGLN3, S100A6, TSC22D3, MAT2A, MTHFD2, PELI1, LY6E, CNN3, UGCG, IER2, TNS3, RRM2,
PDCD4, SLC7A5, IFIH1, CA2, EFNB2, NRP1, RHOBTB1, BASP1, OXR1, SMAD7, FLRT3, ELOVL6, EMP1, MMD, SOAT2, AHNAK, CISD2, MAD2L1, IFITM3, AKAP12, CEBPD, IFIT1, PANK1, SLC25A21, PTGS2,
MRTFA, MARCKS, ITPR1, MKI67, TOB1, KLF13, TGFBR2, PPP1R3C, FLNB, CCND2, DNAJB9, ZFP36L2, SPRY2, GBP2, PLIN2, GNPDA1, CHD7, HMGB2, MYC, PPM1K, MTUS1, SORL1, GPNMB, FABP5P1, MCL1,
PIK3R3, LRRC8D, TUBB2A, FKBP5, RGL1, TGIF1, LIFR, LMO4, FAM13A, PGF, EDN1, SNX10, STK17B, LCN2, JAG1, S100A10, COTL1, SPARC, LIMA1, ALCAM, CENPE, LPAR1, SLC46A3, GPT2, MAF,
AHR, LRATD2, SGMS1, NR3C1, TGFBR3, MSMO1, PYGL, DEPTOR, LMNB1, ARHGAP18, EFNA2, IRS1, CDCA7, NCEH1, ABCA1, CD9, CSRP2, CKS2, GCNT1, MAFB, S1PR1, ACSL1, POPDC1, PXMP2
